# increased spleen germinal center number

Organism: Mus musculus
Source: Mouse Genome Informatics, Mammalian Phenotype annotations of single-gene genotypes

greater number of spleen secondary B follicles where rapid B-cell proliferation, somatic hypermutation, and selection for antigen binding occurs

Genes whose perturbation gives this phenotype (24):
- Becn1 (beclin 1, autophagy related): Becn1<tm1Blev>/Becn1<+> PMID:14638851
- Tnfsf13 (tumor necrosis factor (ligand) superfamily, member 13): Tnfsf13<tm1Geha>/Tnfsf13<tm1Geha> PMID:14988498
- Ptpn22 (protein tyrosine phosphatase, non-receptor type 22 (lymphoid)): Ptpn22<tm1Achn>/Ptpn22<tm1Achn> PMID:14752163; Ptpn22<tm2Achn>/Ptpn22<tm2Achn> PMID:14752163; Ptpn22<tm1.1Kas>/Ptpn22<tm1.1Kas> PMID:21841778
- Lat (linker for activation of T cells): Lat<tm1.1Mal>/Lat<tm1.1Mal> PMID:16887989
- Tlr7 (toll-like receptor 7): Tlr7<em2Anu>/Tlr7<em2Anu> PMID:35477763; Tlr7<em2Anu>/Tlr7<+> PMID:35477763
- Ikzf3 (IKAROS family zinc finger 3): Ikzf3<tm1Kge>/Ikzf3<tm1Kge> PMID:9806640
- Mir146 (microRNA 146): Mir146<tm2.1Bal>/Mir146<tm2.1Bal> PMID:21555486
- Rgs13 (regulator of G-protein signaling 13): Rgs13<tm1.1Jhk>/Rgs13<tm1.1Jhk> PMID:23533672
- Polb (polymerase (DNA directed), beta): Polb<tm1.1Jbsw>/Polb<tm1.1Jbsw> PMID:24388753
- Ighm (immunoglobulin heavy constant mu): Ighm<tm1(Bcl6)Rdf>/? PMID:15894265
- S1pr2 (sphingosine-1-phosphate receptor 2): S1pr2<tm1Ajml>/S1pr2<tm1Ajml> PMID:19903857
- Pgap3 (post-GPI attachment to proteins 3): Pgap3<tm1.1Ymra>/Pgap3<tm1.1Ymra> PMID:23864655
- Bank1 (B cell scaffold protein with ankyrin repeats 1): Bank1<tm1Kuro>/Bank1<tm1Kuro> PMID:16546095
- Mad2l1 (MAD2 mitotic arrest deficient-like 1): Mad2l1<tm1Sorg>/Mad2l1<+> PMID:10892650
- Tcirg1 (T cell, immune regulator 1, ATPase, H+ transporting, lysosomal V0 protein A3): Tcirg1<tm1Utku>/Tcirg1<tm1Utku> PMID:15294947
- C5ar1 (complement component 5a receptor 1): C5ar1<tm1Raw>/C5ar1<tm1Raw> PMID:18455242
- Tyrobp (TYRO protein tyrosine kinase binding protein): Tyrobp<tm1Ttk>/Tyrobp<tm1Ttk> PMID:21727189
- Fcamr (Fc receptor, IgA, IgM, high affinity): Fcamr<tm1Shib>/Fcamr<tm1Shib> PMID:19549827; Fcamr<tm2Shib>/Fcamr<tm2Shib> PMID:19549827
- Prkcd (protein kinase C, delta): Prkcd<tm1Kin>/Prkcd<tm1Kin> PMID:11976687
- Bhlhe40 (basic helix-loop-helix family, member e40): Bhlhe40<tm1Tan>/Bhlhe40<tm1Tan> PMID:11668339
- Esr1 (estrogen receptor 1 (alpha)): Esr1<tm1Ksk>/Esr1<tm1Ksk> PMID:14745006
- Pld4 (phospholipase D family member 4): Pld4<thss>/Pld4<thss> PMID:30679154
- C4b (complement C4B): C4b<tm1Crr>/C4b<tm1Crr> PMID:11067882
- Gabpb2 (GA repeat binding protein, beta 2): Gabpb2<Gt(RRJ488)Byg>/Gabpb2<Gt(RRJ488)Byg> PMID:18628204

Identifier: MP:0008481
Synonyms: increased spleen follicle center number; increased spleen follicle centre number; increased spleen GC number; increased spleen germinal centre number; increased splenic germinal center number; increased splenic germinal centre number
Parent terms: is a abnormal spleen germinal center morphology
